Pcmtd2
Mus musculus, miEAA, NPInter mature

microRNAs (5):
- mmu-miR-103-3p
- mmu-miR-107-3p
- mmu-miR-185-5p
- mmu-miR-497a-5p
- mmu-miR-682
